GO term: dopamine metabolic process
Species: Canis lupus familiaris
Database: Gene Ontology annotations
Description: The chemical reactions and pathways involving dopamine, a catecholamine neurotransmitter and a metabolic precursor of noradrenaline and adrenaline.
Identifier: GO:0042417
Synonyms: dopamine metabolism
Parent terms: is a catecholamine metabolic process
Child terms with annotated genes: dopamine biosynthetic process (3); dopamine catabolic process (4)
Aspect: biological process
Evidence codes: IBA biological aspect of ancestor; IEA electronic annotation

Genes annotated directly (3):
- COMT (catechol-O-methyltransferase): involved in, IEA
- TOMT: involved in, IBA; IEA
- SLC1A1 (solute carrier family 1 member 1): involved in, IEA

Further genes annotated to more specific terms (7):
- DAO (D-amino acid oxidase)
- DBH (dopamine beta-hydroxylase)
- MOXD1 (monooxygenase DBH like 1)
- MOXD2 (monooxygenase DBH like 2)
- SULT1A1 (sulfotransferase family, cytosolic, 1A, phenol-preferring, member 1)
- TGFB2 (transforming growth factor beta 2)
- TH (tyrosine hydroxylase)
